Organism: Homo sapiens
Source: Enrichr library Virus-Host PPI P-HIPSTer 2020
Set type: human proteins that interact, or are predicted to interact, with a virus or viral protein
Resource: http://phipster.org/

Genes (13):
ITGA4, GRB2, FN1, STAT1, SRC, CTNNB1, STAT3, CD8A, BRCA1, PFAS, NPM1, ESR1, ATM

Gene list: Human parechovirus VP1 protein (gene: polyprotein)
